# RNA polymerase III cis-regulatory region sequence-specific DNA binding

Organism: Candida dubliniensis CD36
Source: Gene Ontology annotations
Aspect: molecular function
Evidence codes: IEA electronic annotation

Binding to a specific upstream regulatory DNA sequence (transcription factor recognition sequence or binding site) located in cis relative to the transcription start site (i.e., on the same strand of DNA) of a gene transcribed by RNA polymerase III. The transcribed region might be contain a single gene or a cistron containing multiple genes.

Genes annotated directly (1):
- CD36_41800 (transcription factor TFIIIC subunit): enables, IEA

Further genes annotated to more specific terms (2):
TBP1, BRF1

Identifier: GO:0000992
Parent terms: is a cis-regulatory region sequence-specific DNA binding; is a RNA polymerase III transcription regulatory region sequence-specific DNA binding
Child terms with annotated genes: RNA polymerase III type 3 promoter sequence-specific DNA binding (2)
